Organism: Homo sapiens
Source: Enrichr library DisGeNET
Set type: genes associated with a disease
Resource: https://www.disgenet.org

Genes (9):
- BTK (Bruton tyrosine kinase)
- C1QTNF6 (C1q and TNF related 6)
- C5 (complement C5)
- C5AR1 (complement C5a receptor 1)
- CFD (complement factor D)
- CR1 (complement C3b/C4b receptor 1 (Knops blood group))
- CXCL1 (C-X-C motif chemokine ligand 1)
- GNE (glucosamine (UDP-N-acetyl)-2-epimerase/N-acetylmannosamine kinase)
- TNF (tumor necrosis factor)

Gene list: Arthus Reaction
